PLANTAR WARTS
Homo sapiens, Enrichr library GWAS Catalog 2025

Set type: genes mapped to variants associated with a trait
Resource: https://www.ebi.ac.uk/gwas

Genes (10):
CRCT1, HLA-A, HLA-B, HLA-C, HLA-DPB1, HLA-DQA1, HLA-DQB1, HLA-DRB1, HLA-DRB3, LCE3E
